microRNA: gga-miR-7452-3p
Species: Gallus gallus
Database: miRDB v6.0
Method: targets predicted by MirTarget, scored from 50 to 100; a score above 80 is most likely real

Predicted targets, score 80 to 90 (1):
- IFIT5 (interferon induced protein with tetratricopeptide repeats 5)

Predicted targets, score 90 to 100 (1):
SUSD3

Transcript models since retired from RefSeq, score 80 or more (1):
XM_015280233
